cyp19
Homo sapiens, Harmonizome dataset GeneRIF Biological Term Annotations

Set type: biological term
Association: gene-biological term associations from literature-supported statements describing functions of genes
Measurement: association by literature curation

Genes (23):
- AKT1 (AKT serine/threonine kinase 1)
- AMH (anti-Mullerian hormone)
- AR (androgen receptor)
- ASCL2 (achaete-scute family bHLH transcription factor 2)
- BRCA1 (BRCA1 DNA repair associated)
- COMT (catechol-O-methyltransferase)
- CYP17A1 (cytochrome P450 family 17 subfamily A member 1)
- CYP19A1 (cytochrome P450 family 19 subfamily A member 1)
- CYP1A1 (cytochrome P450 family 1 subfamily A member 1)
- CYP1B1 (cytochrome P450 family 1 subfamily B member 1)
- EP300 (EP300 lysine acetyltransferase)
- ESR1 (estrogen receptor 1)
- ESR2 (estrogen receptor 2)
- HSD17B1 (hydroxysteroid 17-beta dehydrogenase 1)
- IGF1 (insulin like growth factor 1)
- PELP1 (proline, glutamate and leucine rich protein 1)
- PGR (progesterone receptor)
- PPARG (peroxisome proliferator activated receptor gamma)
- PTGER2 (prostaglandin E receptor 2)
- PTGER4 (prostaglandin E receptor 4)
- SHBG (sex hormone binding globulin)
- USF1 (upstream transcription factor 1)
- USF2 (upstream transcription factor 2, c-fos interacting)
